# Anoxia

Organism: Homo sapiens
Source: miEAA, MNDR precursor

microRNAs (546):
hsa-let-7a-1, hsa-let-7a-2, hsa-let-7a-3, hsa-let-7c, hsa-let-7d, hsa-let-7e, hsa-let-7f-1, hsa-let-7f-2, hsa-let-7g, hsa-let-7i, hsa-mir-1-1, hsa-mir-1-2, hsa-mir-100, hsa-mir-101-1, hsa-mir-101-2, hsa-mir-103a-1, hsa-mir-103a-2, hsa-mir-103b-1, hsa-mir-103b-2, hsa-mir-105-1, hsa-mir-105-2, hsa-mir-106a, hsa-mir-106b, hsa-mir-107, hsa-mir-10a,
hsa-mir-10b, hsa-mir-1179, hsa-mir-1180, hsa-mir-1181, hsa-mir-1183, hsa-mir-1184-1, hsa-mir-1202, hsa-mir-1207, hsa-mir-122, hsa-mir-1224, hsa-mir-1227, hsa-mir-1228, hsa-mir-1229, hsa-mir-1231, hsa-mir-1233-1, hsa-mir-1233-2, hsa-mir-1234, hsa-mir-1236, hsa-mir-124-1, hsa-mir-124-2, hsa-mir-124-3, hsa-mir-1245a, hsa-mir-1245b, hsa-mir-1246, hsa-mir-1247,
hsa-mir-1249, hsa-mir-1256, hsa-mir-1258, hsa-mir-125a, hsa-mir-125b-1, hsa-mir-125b-2, hsa-mir-126, hsa-mir-1260a, hsa-mir-1266, hsa-mir-127, hsa-mir-1271, hsa-mir-1273c, hsa-mir-1275, hsa-mir-128-1, hsa-mir-128-2, hsa-mir-1285-1, hsa-mir-1285-2, hsa-mir-1286, hsa-mir-1287, hsa-mir-129-1, hsa-mir-129-2, hsa-mir-1290, hsa-mir-1293, hsa-mir-1296, hsa-mir-1297,
hsa-mir-1299, hsa-mir-1301, hsa-mir-1302-1, hsa-mir-1302-2, hsa-mir-1302-3, hsa-mir-1302-4, hsa-mir-1302-5, hsa-mir-1302-6, hsa-mir-1302-7, hsa-mir-1302-8, hsa-mir-1303, hsa-mir-1305, hsa-mir-130a, hsa-mir-130b, hsa-mir-132, hsa-mir-1322, hsa-mir-1323, hsa-mir-133a-1, hsa-mir-133a-2, hsa-mir-133b, hsa-mir-134, hsa-mir-135a-1, hsa-mir-135a-2, hsa-mir-135b, hsa-mir-136,
hsa-mir-138-1, hsa-mir-138-2, hsa-mir-139, hsa-mir-140, hsa-mir-141, hsa-mir-142, hsa-mir-143, hsa-mir-144, hsa-mir-145, hsa-mir-1469, hsa-mir-146a, hsa-mir-146b, hsa-mir-1471, hsa-mir-147a, hsa-mir-147b, hsa-mir-148a, hsa-mir-148b, hsa-mir-149, hsa-mir-150, hsa-mir-151a, hsa-mir-151b, hsa-mir-152, hsa-mir-153-1, hsa-mir-153-2, hsa-mir-154,
hsa-mir-155, hsa-mir-15a, hsa-mir-15b, hsa-mir-16-1, hsa-mir-16-2, hsa-mir-17, hsa-mir-181a-1, hsa-mir-181a-2, hsa-mir-181b-1, hsa-mir-181b-2, hsa-mir-181c, hsa-mir-181d, hsa-mir-182, hsa-mir-1827, hsa-mir-183, hsa-mir-185, hsa-mir-186, hsa-mir-187, hsa-mir-188, hsa-mir-18a, hsa-mir-18b, hsa-mir-1909, hsa-mir-190a, hsa-mir-190b, hsa-mir-191,
hsa-mir-1915, hsa-mir-192, hsa-mir-193a, hsa-mir-193b, hsa-mir-194-1, hsa-mir-194-2, hsa-mir-195, hsa-mir-196a-1, hsa-mir-196a-2, hsa-mir-196b, hsa-mir-197, hsa-mir-1972-1, hsa-mir-198, hsa-mir-199b, hsa-mir-19a, hsa-mir-19b-1, hsa-mir-19b-2, hsa-mir-200a, hsa-mir-200b, hsa-mir-200c, hsa-mir-202, hsa-mir-203a, hsa-mir-204, hsa-mir-205, hsa-mir-208a,
hsa-mir-208b, hsa-mir-20a, hsa-mir-20b, hsa-mir-21, hsa-mir-210, hsa-mir-211, hsa-mir-2110, hsa-mir-212, hsa-mir-214, hsa-mir-215, hsa-mir-216a, hsa-mir-216b, hsa-mir-217, hsa-mir-218-1, hsa-mir-218-2, hsa-mir-22, hsa-mir-221, hsa-mir-222, hsa-mir-223, hsa-mir-224, hsa-mir-2355, hsa-mir-23a, hsa-mir-23b, hsa-mir-24-1, hsa-mir-24-2,
hsa-mir-25, hsa-mir-26a-1, hsa-mir-26a-2, hsa-mir-26b, hsa-mir-27a, hsa-mir-27b, hsa-mir-28, hsa-mir-2861, hsa-mir-296, hsa-mir-297, hsa-mir-298, hsa-mir-299, hsa-mir-29a, hsa-mir-29b-1, hsa-mir-29b-2, hsa-mir-29c, hsa-mir-300, hsa-mir-301a, hsa-mir-301b, hsa-mir-302a, hsa-mir-302b, hsa-mir-302c, hsa-mir-302d, hsa-mir-302e, hsa-mir-302f,
hsa-mir-30a, hsa-mir-30b, hsa-mir-30c-1, hsa-mir-30c-2, hsa-mir-30d, hsa-mir-30e, hsa-mir-31, hsa-mir-3130-1, hsa-mir-3130-2, hsa-mir-3148, hsa-mir-3151, hsa-mir-3163, hsa-mir-3179-1, hsa-mir-3179-2, hsa-mir-3179-3, hsa-mir-3186, hsa-mir-3196, hsa-mir-32, hsa-mir-320a, hsa-mir-320b-1, hsa-mir-320b-2, hsa-mir-320c-1, hsa-mir-320c-2, hsa-mir-320d-1, hsa-mir-320d-2,
hsa-mir-320e, hsa-mir-323a, hsa-mir-323b, hsa-mir-324, hsa-mir-325, hsa-mir-326, hsa-mir-328, hsa-mir-329-1, hsa-mir-329-2, hsa-mir-330, hsa-mir-331, hsa-mir-335, hsa-mir-337, hsa-mir-338, hsa-mir-339, hsa-mir-33a, hsa-mir-33b, hsa-mir-340, hsa-mir-342, hsa-mir-345, hsa-mir-346, hsa-mir-34a, hsa-mir-34b, hsa-mir-34c, hsa-mir-361,
hsa-mir-362, hsa-mir-363, hsa-mir-365a, hsa-mir-365b, hsa-mir-367, hsa-mir-369, hsa-mir-370, hsa-mir-371a, hsa-mir-372, hsa-mir-373, hsa-mir-374a, hsa-mir-374b, hsa-mir-375, hsa-mir-376a-1, hsa-mir-376a-2, hsa-mir-376b, hsa-mir-376c, hsa-mir-377, hsa-mir-378a, hsa-mir-378b, hsa-mir-378c, hsa-mir-378d-1, hsa-mir-378d-2, hsa-mir-378e, hsa-mir-378f,
hsa-mir-378g, hsa-mir-378h, hsa-mir-378i, hsa-mir-379, hsa-mir-381, hsa-mir-382, hsa-mir-383, hsa-mir-384, hsa-mir-3940, hsa-mir-409, hsa-mir-410, hsa-mir-411, hsa-mir-421, hsa-mir-422a, hsa-mir-423, hsa-mir-424, hsa-mir-425, hsa-mir-4257, hsa-mir-429, hsa-mir-4306, hsa-mir-431, hsa-mir-432, hsa-mir-433, hsa-mir-448, hsa-mir-449a,
hsa-mir-449b, hsa-mir-449c, hsa-mir-450a-1, hsa-mir-450a-2, hsa-mir-450b, hsa-mir-451a, hsa-mir-451b, hsa-mir-452, hsa-mir-454, hsa-mir-455, hsa-mir-483, hsa-mir-484, hsa-mir-485, hsa-mir-486-1, hsa-mir-487a, hsa-mir-487b, hsa-mir-488, hsa-mir-489, hsa-mir-490, hsa-mir-491, hsa-mir-492, hsa-mir-493, hsa-mir-494, hsa-mir-495, hsa-mir-497,
hsa-mir-498, hsa-mir-499a, hsa-mir-499b, hsa-mir-500a, hsa-mir-500b, hsa-mir-501, hsa-mir-502, hsa-mir-503, hsa-mir-504, hsa-mir-505, hsa-mir-506, hsa-mir-507, hsa-mir-508, hsa-mir-509-1, hsa-mir-509-2, hsa-mir-509-3, hsa-mir-510, hsa-mir-511, hsa-mir-512-1, hsa-mir-512-2, hsa-mir-513a-1, hsa-mir-513a-2, hsa-mir-513b, hsa-mir-513c, hsa-mir-514a-1,
hsa-mir-514a-2, hsa-mir-514a-3, hsa-mir-515-1, hsa-mir-515-2, hsa-mir-516a-1, hsa-mir-516a-2, hsa-mir-516b-1, hsa-mir-516b-2, hsa-mir-517a, hsa-mir-517c, hsa-mir-518a-1, hsa-mir-518a-2, hsa-mir-518b, hsa-mir-518c, hsa-mir-518e, hsa-mir-518f, hsa-mir-519a-1, hsa-mir-519a-2, hsa-mir-519b, hsa-mir-519c, hsa-mir-519d, hsa-mir-519e, hsa-mir-520a, hsa-mir-520b, hsa-mir-520c,
hsa-mir-520d, hsa-mir-520e, hsa-mir-520f, hsa-mir-520g, hsa-mir-520h, hsa-mir-521-1, hsa-mir-521-2, hsa-mir-522, hsa-mir-523, hsa-mir-524, hsa-mir-525, hsa-mir-526a-1, hsa-mir-526a-2, hsa-mir-526b, hsa-mir-527, hsa-mir-532, hsa-mir-539, hsa-mir-542, hsa-mir-544a, hsa-mir-544b, hsa-mir-545, hsa-mir-548a-1, hsa-mir-548a-2, hsa-mir-548a-3, hsa-mir-548b,
hsa-mir-548c, hsa-mir-548d-1, hsa-mir-548d-2, hsa-mir-550a-1, hsa-mir-550a-2, hsa-mir-550a-3, hsa-mir-550b-1, hsa-mir-550b-2, hsa-mir-551a, hsa-mir-552, hsa-mir-557, hsa-mir-561, hsa-mir-564, hsa-mir-567, hsa-mir-569, hsa-mir-570, hsa-mir-571, hsa-mir-572, hsa-mir-574, hsa-mir-575, hsa-mir-577, hsa-mir-582, hsa-mir-583, hsa-mir-584, hsa-mir-589,
hsa-mir-590, hsa-mir-591, hsa-mir-592, hsa-mir-593, hsa-mir-595, hsa-mir-596, hsa-mir-598, hsa-mir-599, hsa-mir-600, hsa-mir-601, hsa-mir-602, hsa-mir-603, hsa-mir-605, hsa-mir-608, hsa-mir-610, hsa-mir-611, hsa-mir-612, hsa-mir-614, hsa-mir-615, hsa-mir-616, hsa-mir-617, hsa-mir-619, hsa-mir-621, hsa-mir-622, hsa-mir-624,
hsa-mir-625, hsa-mir-627, hsa-mir-628, hsa-mir-629, hsa-mir-630, hsa-mir-632, hsa-mir-633, hsa-mir-635, hsa-mir-636, hsa-mir-637, hsa-mir-638, hsa-mir-640, hsa-mir-641, hsa-mir-642a, hsa-mir-642b, hsa-mir-646, hsa-mir-647, hsa-mir-648, hsa-mir-650, hsa-mir-652, hsa-mir-654, hsa-mir-655, hsa-mir-657, hsa-mir-658, hsa-mir-659,
hsa-mir-660, hsa-mir-661, hsa-mir-662, hsa-mir-663a, hsa-mir-663b, hsa-mir-664a, hsa-mir-668, hsa-mir-671, hsa-mir-675, hsa-mir-7-1, hsa-mir-7-2, hsa-mir-7-3, hsa-mir-708, hsa-mir-711, hsa-mir-718, hsa-mir-744, hsa-mir-758, hsa-mir-760, hsa-mir-765, hsa-mir-766, hsa-mir-767, hsa-mir-769, hsa-mir-873, hsa-mir-874, hsa-mir-885,
hsa-mir-9-1, hsa-mir-9-2, hsa-mir-9-3, hsa-mir-922, hsa-mir-92a-1, hsa-mir-92a-2, hsa-mir-92b, hsa-mir-93, hsa-mir-933, hsa-mir-935, hsa-mir-938, hsa-mir-941-1, hsa-mir-941-3, hsa-mir-941-4, hsa-mir-942, hsa-mir-944, hsa-mir-95, hsa-mir-96, hsa-mir-98, hsa-mir-99a, hsa-mir-99b
